Set: Ubiquitin Protein Ligase Activity (GO:0061630)
Species: Homo sapiens
Database: Enrichr library GO Molecular Function 2026
Set type: genes annotated to a Gene Ontology molecular function
Resource: http://www.geneontology.org/

Genes (325):
HECW2, RNF181, HERC4, RNF166, HERC3, TRIM64B, TRIM21, COP1, TRAF6, TRIM50, TRIM2, RNF217, TRIM48, MUL1, TRIM44, TRAF2, NHLRC1, ARK2C, TRAF5, CDC42, VPS18, TRIM60, MIB1, RNF130, RAD54L2,
UBE2K, CBL, RFPL4B, RNF128, RING1, RNF19B, TRIM75, MKRN1, NT5C2, PJA1, TRIM35, RNF152, FBXO27, PEX12, TRIM31, C10orf90, NEURL1B, RNF144A, RBX1, SIAH1, TRIM24, RNF146, UBOX5, CBLC, RNF41,
UBR4, RNF31, RNF25, BRAP, RNF6, TRIM17, LONRF1, HUWE1, RNF14, DTX4, NFX1, RNF220, ARIH2, MYLIP, RNF10, RFPL4AL1, BIRC3, UBE3B, PPP1R11, TRIM9, DTX2, TRIM6, PDZRN3, TRIM4, NHLRC3,
UHRF2, HLTF, RNF157, RNF26, ASB1, RNF19A, ASB2, RNF111, TRIM15, ANKIB1, CUL9, TRIM73, RAG1, MARCHF8, RNF208, TRIP12, FBXO2, RCHY1, TRAF7, TRIM34, RFFL, ZNRF3, BFAR, MARCHF6, RNF126,
PPIL2, CUL4A, MARCHF1, RNF167, UBE2D2, AREL1, ARIH1, MID2, TRIM11, TRIM22, BARD1, MEFV, ARK2N, RNF2, RNF186, TRIM51G, MARCHF7, TRIM13, NEURL1, FBXW11, RFPL4A, RNF175, PEX10, WWP1, RNF170,
RNF168, TRAF3IP2, GID4, CBLB, MGRN1, VPS11, RNF149, SIAH3, FBXO44, RNF115, FBXO17, TRIM25, FANCL, UBE3A, HECTD1, TOPORS, TRIM32, TRIM72, TRIM8, CBLL2, MKRN3, UBE2D3, TRIM49C, TRIM54, TRIM41,
ITCH, SIAH2, HECW1, RNF148, TRIM68, RNF135, RNF44, TRIM27, SMURF1, UBE4A, TRAIP, IRF2BPL, RNF123, RNF122, CUL3, SYVN1, RNF180, UBR5, HERC5, RNF103, TRIM51, RNF139, WWP2, RC3H1, UBE3C,
NCCRP1, RLIM, UBR1, RNF133, PELI1, TRIM58, SH3RF3, RNF213, UBE3D, MARCHF2, TRIM36, RNF112, RNF125, RNF113A, TRIM62, RNF212B, RNF34, LRSAM1, PEX2, TRIM55, TRIM43B, NOSIP, KCMF1, TRIM65, TRIM77,
RBBP6, TRIM59, TRIM52, UBE2D1, TRIM47, TRIM10, DTX3, ANAPC11, TRIM39, PRKN, BSPRY, TRIM23, ZNF598, RNF5, TRIML1, TRIM3, RNF13, RNF43, RNFT2, TRIM26, HERC6, TRIM61, PJA2, TRIM71, HACE1,
RFPL3, TMEM129, PRPF19, MDM2, RNF8, TRIM28, LONRF2, HECTD2, RNF145, RNF223, DTX3L, RPGR, NSMCE1, LTN1, DTX1, RNF38, AMFR, RNF227, RNF4, RNF183, RNF216, RNF185, RNF39, HERC2, RNF121,
TRIM40, SHPRH, NEURL4, UBE2O, NEURL3, BIRC7, UBR3, TRAF3, PELI2, BIRC2, RNF151, TRIM64, MSL2, RNF144B, LOC122513141, RNF7, MKRN2, TRIM45, DCST1, RNF138, TRIM69, FBXL22, PELI3, SH3RF2, NEDD4L,
MEX3C, RFPL1, TRIM74, TRIM14, UBE2C, RC3H2, STUB1, RNF225, TRIM64C, TRIM49B, MARCHF5, MYCBP2, TRIM63, NEURL2, RNF228, RNF40, ASB12, TRIM56, WDR24, SH3RF1, TRIML2, IRF2BP1, SMURF2, XIAP, RFWD3,
RNF150, UBR2, RNF20, FBXO6, LONRF3, UBE4B, ZNRF4, TRIM5, TRIM38, RNFT1, UHRF1, MIB2, TRIM43, TRIM37, RNF215, CBLL1, TRIM49, ZNRF1, TRIM49D1, RNF114, NEDD4, RFPL2, RNF11, ZNRF2, TRIM7
